# increased kidney iron level

Organism: Mus musculus (genes given as human orthologs)
Source: Harmonizome dataset MPO Gene-Phenotype Associations
Set type: phenotype
Association: gene-phenotype associations from phenotyping studies of knockout mice
Measurement: association by various assays depending on phenotype

increase in the amount of iron present in the renal tissue (Mammalian Phenotype Ontology, MP_0010375)

Genes (12):
SPTB, EPB41, ANK1, SPTA1, ADD2, HP, HJV, HK1, HPX, HYAL2, KLF1, SLC40A1

Link: http://www.informatics.jax.org/searches/Phat.cgi?id=MP:0010375
